Transcription factor: FOXH1 (forkhead box H1)
Species: Homo sapiens
Database: ChEA3 tissue library, endocrine glands
Content: genes co-expressed with the factor in samples of this tissue

Co-expressed genes (300):
PMCHL1, RPS18P6, MTND4P4, SPDYE19P, SMIM12, CYP2AB1P, RPS3AP14, CTD-2207O23.10, RP11-21G15.1, DQX1, RP11-8P13.1, RP11-379B18.1, RAD23BP1, TTLL2, RP11-486O13.3, RP11-49G2.4, CTD-2515H24.1, RP4-725G10.3, TSGA10IP, NFE2L3P1, SNRPGP10, RP11-453D16.2, GS1-21A4.2, PPIAP23, AC004129.9,
RPL37AP1, AC010412.1, AC022405.1, PPIAP27, SPCS2P1, CFL1P6, PSMD8P1, IPPKP1, U66059.29, RP1-56K13.6, RP11-126O22.9, PRSS59P, POTEB, RP11-748L13.7, ADH5P4, RP11-813P10.2, CCR12P, MTND4P5, PTGER4P2, NIFKP3, CTD-3107M8.1, OR5F1, TEDDM2P, RPL12P15, RP11-83M16.1,
CBX1P3, MTND1P27, RP11-748L13.2, GDPD2, FABP5P1, RP4-654H19.2, RPS20P5, RP11-432F4.2, AC004980.8, CIR1P1, PRR25, RP11-550C4.4, KRTAP10-6, BTF3L4P4, OR7E104P, CTD-2528L19.3, OR1K1, AC073551.1, RP11-417J1.3, RP11-169K17.2, GABRB1, RP4-603I14.3, MIX23P1, RP11-368J22.2, LLNLR-271C9.1,
RPL37P1, RP11-401N16.2, SP3P, RPL35P4, DRD5, RP11-777B9.4, OR52N4, SAGE4P, AC133141.1, CH17-8C20.5, CBX1P1, RP11-380G5.3, LCMT1, RP1-140K8.2, EIF4BP8, ZNF426, RP11-404P21.8, RPL17P26, TMEM270, AC108448.2, RPL35AP32, RHBDF1P1, RP11-365H23.1, RPSAP66, RPS27AP2,
CALHM5, RP11-167N24.3, TWIST2, AC138517.6, RNASE13, VDAC1P4, OSTCP1, GPR63, HNRNPA1P65, BOLA3P3, RP11-407P18.1, TXNDC2, CTD-2302E22.1, AC092106.1, RAET1E, RP11-158C21.2, RPL35P2, RP11-172F4.2, NTSR1, ARX, BOLA2P2, RPL7AP3, SYCE2, MYL12BP1, PABIR1,
CTB-31N19.4, AGGF1P8, IL17RB, SAMM50, RPL36AP29, RP11-752P2.2, RP11-269M20.1, ZNF92, MUCL1, PGM2, RTN4IP1, RPL9P18, ADAM8, VWA3B, HNRNPA3P7, CTD-2583A14.11, RPS3AP43, RPL17P25, AC080125.1, RP11-298C3.2, NXNL1, GATA4, DNAJC19P1, TSSK6, PFN4,
ALMS1P1, EYS, RP11-305L7.5, RPGR, OR7A17, RP11-318A15.7, MATN4, NUP210L, RP11-165H4.2, RP11-362F19.2, TLCD5, RDH14, RPL5P14, RP4-781L3.1, DCP1B, HENMT1, AC109829.2, RP11-342F17.2, FAM169BP, CNGA4, GXYLT1P5, RP11-629F19.1, MEX3A, RP11-24M17.3, HNRNPA1P56,
PFN1P11, AF121897.4, WASHC2FP, SOX8, RPL5P32, RP11-520H14.1, RP11-20I20.1, RPS11P6, CFL1P4, DNAJA1P3, JPH4, CTD-3105H18.14, RP11-510M2.7, PI3, RP11-615I16.1, RPL37AP8, PCDHGA1, RP11-809N15.3, WASHC2EP, EID2B, RP11-221H10.2, CDC7, MLC1, SNAPC5, NPM1P31,
SYT3, RP11-364M6.1, SSX5, UBE2J2, LRRC71, OTOG, BTRC, ANXA8, DRD4, RP11-390F4.2, EXO5, LAMTOR3P2, RP11-8J23.1, NXPE4, CTC-329H14.1, RP11-480I12.9, RP11-398J16.1, SNX24, RPL21P42, YWHAZP3, CAPN11, RP11-70F11.2, SPDYE9, CBX3P2, FAM241B,
TTC41P, BLK, RP11-728C8.1, RPL6P8, RP11-603J24.7, RP11-111H13.1, CPHL1P, DNM1P46, RP11-99A14.1, ABT1, AC008810.1, AL135745.1, SAC3D1, RP11-83M16.3, ANXA8L1, MMADHC, CTC-444N24.9, CTSLP2, FRG1KP, RP11-2C24.9, RPS20P10, PRDM14, TMEM191C, MEIS2, RP11-438L7.3,
OR8S1, UBE2V1P2, MYO16, REXO1L6P, CARM1LP, ACP3, DYNLT4, PPIAP1, PYY, GNPDA2, EEF1GP4, CTD-3214H19.12, TSPAN6, CTD-2325A15.3, AC107982.4, TRIM27, PPIAP16, RPL37P15, ENY2, MAP1A, RP11-203I2.2, RNF25, CFL1P5, SRPRB, ASB10,
ZNF581, RP3-337H4.6, VSTM1, RP11-262D11.2, AC092798.2, ADAMTS7P4, PDSS1, RPS19P1, AGMAT, GAPDHP24, RP11-389O22.4, RPL17P20, EIF4A2P3, CCDC82, LACTB2, MND1, RNF223, TMEM210, RP11-360D2.2, CELA2A, AC009302.2, ARF5, RP11-849F2.10, GLYATL2, RP3-347M6.1
